# MP_ABNORMAL_DOSAGE_COMPENSATION

Organism: Mus musculus
Source: MSigDB 2026.2.Mm, Mammalian Phenotype Ontology

anomaly in the process of compensating for the two-fold variation in X:autosome chromosome ratios between sexes by a global activation or inactivation of all, or most of, genes on one or both of the X chromosomes

Members (7):
Cul4b, Ftx, Mecp2, Rlim, Tsix, Xist, Zfp36l3

Exact source: MP:0010381
